# negative regulation of autophagosome assembly

Organism: Mus musculus
Source: Gene Ontology annotations
Aspect: biological process
Evidence codes: IBA biological aspect of ancestor; IEA electronic annotation; IMP mutant phenotype; ISO sequence orthology; ISS sequence or structural similarity

Any process that stops, prevents or reduces the frequency, rate or extent of autophagosome assembly.

Genes annotated directly (9):
- Becn1 (beclin 1, autophagy related): acts upstream of or within, IMP PMID:27994061
- Ehmt2 (euchromatic histone lysine N-methyltransferase 2): acts upstream of or within, IMP PMID:23918802
- Fez1 (fasciculation and elongation protein zeta 1): involved in, ISS; IEA
- Fez2 (fasciculation and elongation protein zeta 2): involved in, ISS
- Mtm1 (X-linked myotubular myopathy gene 1): acts upstream of or within, IMP (occurs in skeletal muscle tissue; negatively regulates autophagosome assembly) PMID:23695157 | involved in, IBA
- Nupr1 (nuclear protein transcription regulator 1): involved in, ISS; IEA; ISO
- Phf23 (PHD finger protein 23): involved in, ISS; IBA; IEA
- Smcr8 (Smith-Magenis syndrome chromosome region, candidate 8 homolog (human)): involved in, ISS; IEA; ISO
- Tmem39a (transmembrane protein 39a): involved in, ISS; IBA; IEA; ISO

Genes annotated directly: involved in, IEA; ISO (4):
Sec22b, Pink1, Scfd1, Lrrk2

Identifier: GO:1902902
Synonyms: down regulation of autophagic vacuole assembly; down regulation of autophagosome biosynthesis; down regulation of autophagosome formation; down-regulation of autophagic vacuole assembly; down-regulation of autophagosome biosynthesis; down-regulation of autophagosome formation
Parent terms: is a negative regulation of macroautophagy; is a negative regulation of organelle assembly; is a regulation of autophagosome assembly
Regulates: negatively regulates autophagosome assembly
